# lissencephaly 4

Organism: Rattus norvegicus
Source: Rat Genome Database disease ontology annotations
Evidence codes: ISO sequence orthology

A microlissencephaly characterized by lissencephaly, severe brain atrophy, extreme microcephaly, and profound intellectual disability that has material basis in homozygous or compound heterozygous mutation in the NDE1 gene on chromosome 16p13.11.

Genes annotated directly (2):
- Nde1 (nudE neurodevelopment protein 1): ISO from OMIM; ISO from ClinVar PMID:18414213
- Myh11 (myosin heavy chain 11): ISO from ClinVar

Identifier: DOID:0112235
Synonyms: LIS4; lissencephaly 4 with microcephaly
Parent terms: is a autosomal recessive disease; is a microlissencephaly; is a intellectual disability; is a microcephaly
